Relations of Homo sapiens SPRED3 in curated interaction databases, through Pathway Commons

SPRED3 interacts with ZDHHC17 (BioGRID) [PMID 24705354].